Organism: Mus musculus
Source: miEAA, GO Annotations indirect mature

microRNAs (10):
mmu-miR-3059-5p mmu-miR-324-3p mmu-miR-124-3p mmu-miR-7a-2-3p mmu-miR-470-5p mmu-miR-686 mmu-miR-21a-3p mmu-miR-3073a-5p mmu-miR-7a-1-3p mmu-miR-433-3p

microRNA set: mitochondrial membrane organization (GO:0007006)
